MRPL35
Homo sapiens, miEAA, miRTarBase mature

microRNAs (25):
hsa-miR-556-3p, hsa-miR-875-5p, hsa-miR-18a-5p, hsa-miR-561-3p, hsa-miR-524-5p, hsa-miR-548at-5p, hsa-miR-124-5p, hsa-miR-4735-3p, hsa-miR-1185-2-3p, hsa-let-7f-1-3p, hsa-miR-520d-5p, hsa-let-7a-3p, hsa-miR-18b-5p, hsa-miR-4427, hsa-let-7f-2-3p, hsa-let-7b-3p, hsa-miR-95-5p, hsa-miR-3144-3p, hsa-miR-495-3p, hsa-miR-5580-3p, hsa-miR-98-3p, hsa-miR-4789-5p, hsa-miR-5688, hsa-miR-1185-1-3p, hsa-miR-196a-5p
